microRNA set: GGCACAG
Species: Sus scrofa
Database: miEAA, miRBase Seed family mature

microRNAs (1):
- ssc-miR-2320-5p
